Organism: Homo sapiens
Source: Enrichr library DepMap WG CRISPR Screens Broad CellLines 2019
Set type: genes whose CRISPR knockout reduces the fitness of a cancer cell line
Resource: https://depmap.org/

Genes (332):
ABCB10, ABCG1, ABT1, ACACA, ACD, ACTR3, ADAR, ADAT3, ALG12, ALG8, AMBRA1, ANKS6, APC, ARPP19, ASF1B, ATP5F1A, ATP5MG, ATP5PB, ATP5PF, ATP5PO, B4GALT3, BIRC6, BRAT1, BRD8, BRMS1,
BTF3, C12orf56, C19orf67, CAMLG, CAPRIN1, CARS2, CCDC12, CCDC137, CCDC51, CCP110, CDK8, CEP135, CEP152, CEP55, CEP97, CIMAP2, CIRSR, CIT, CLK2, CLPB, CNP, CNTNAP1, COA3, COA5, COA6,
COG7, COQ5, COQ6, COQ7, COX10, COX11, COX14, COX16, COX18, COX19, COX6A1, COX6B1, COXFA4, CPAP, CS, CSDE1, CTSF, CTU1, CYFIP1, CYP4F11, CZIB, DARS2, DCPS, DDX19B, DGCR8,
DHX29, DHX30, DIDO1, DMRTA2, DNMT1, DPH1, DPH2, DPH5, EEF1E1, EIF4E2, ELOF1, EME1, EPC2, ERBB2, ERBB3, EXT2, F11R, FANCC, FASTKD4, FBXL18, FDX1, FECH, FIG4, FIS1, FLII,
FOXL2, FOXRED1, GABPB2, GATB, GATC, GOLGA6B, GPI, GPR61, GTF2F1, GTF2H2, GTPBP10, GTPBP8, H2AC18, H2BC10, H3C3, HAX1, HMBS, HNRNPA1, HNRNPA2B1, HS6ST1, HTRA2, IBA57, IGSF3, IHO1, ILK,
IPO5, ISCA1, KCNJ4, KCNK4, KCNN1, KIAA1143, KIF27, KLF7, LAMTOR1, LARP1, LCN10, LENG1, LEO1, LIG3, LIMS1, LINC02875, LLPH, LRWD1, LSM10, LST1, LTBP3, LURAP1, MAD2L1BP, MAP3K11, MAPRE1,
MCAT, MCRS1, METTL23, MIMS1, MINDY2, MRM2, MRM3, MRPL1, MRPL22, MRPL23, MRPL24, MRPL30, MRPL37, MRPL44, MRPL46, MRPL47, MRPL48, MRPL51, MRPL58, MRPS18C, MRPS2, MRPS28, MRPS30, MT2A, MTERF4,
MTG1, MTRF1L, MTRFR, MUS81, NAA40, NAGLU, NARS2, NDUFA10, NDUFA5, NDUFA9, NDUFAF1, NDUFAF7, NDUFB2, NDUFB3, NDUFB7, NDUFB9, NDUFC2, NDUFS1, NDUFS3, NDUFS8, NFATC2IP, NFE2L2, NISCH, NME6, NOA1,
NSUN4, NUBPL, NUFIP1, NUP58, OGDH, OGFR, OPA1, OR4N2, OSBP, OTX1, OVCA2, P3H1, PABIR1, PARL, PARN, PCM1, PCNT, PDCD6IP, PDE12, PDSS1, PDZK1IP1, PEF1, PEX1, PEX11B, PFDN4,
PGLS, PIGB, PIK3CA, PITRM1, POLG, POLR1G, PPP1R14B, PRAMEF5, PSAT1, PSMD9, PTCD1, PTDSS1, PYURF, RAC3, RBFA, RBM4, RBM5, RBX1, REXO2, RFC1, RFWD3, RHEB, RIF1, RMND1, RNASEH2A,
RPE65, RPIA, RPL13A, RPUSD3, RPUSD4, SAP130, SCO1, SHLD1, SLC16A1, SLC25A28, SLC2A1, SLC30A9, SLC35B2, SLC39A10, SLC4A5, SLC9D1, SLX9, SMARCA4, SNRPA, SNRPB2, SPACDR, SREBF1, SSB, STN1, STOML2,
STRA13, STX4, SUCO, SYNPO2L, SYT15, TAF12, TAF1A, TAF6L, TAPT1, TDP2, TEKT2, TFB1M, TIMM17A, TM7SF2, TM9SF2, TMEM167A, TMEM242, TMEM53, TNS2, TOMM70, TP63, TRIT1, TRMT10C, TRMT6, TRMT61A,
TRNAU1AP, TUFM, TWF1, TXN2, UBA6, UBE2K, UBE2S, UCN, UMPS, UPF3A, UQCC1, UQCC2, UQCC3, UQCR10, USP14, USP17L5, VAC14, VPS72, WARS2, WDR54, WDR83, WDTC1, XRCC1, XRCC4, XXYLT1,
XYLT2, YBEY, YME1L1, ZC3H4, ZNF133, ZNF335, ZNF593

Gene set: KYSE-180
